beta-D-galactose catabolic process via UDP-galactose, Leloir pathway
Xenopus laevis, Gene Ontology annotations

The chemical reactions and pathways resulting in the breakdown of beta-D-galactose, via the intermediate UDP-galactose.

Identifier: GO:0033499
Synonyms: galactose breakdown via UDP-galactose; galactose catabolism via UDP-galactose; galactose degradation via UDP-galactose; Leloir Pathway
Parent terms: is a galactose catabolic process; is a organophosphate metabolic process; is a carbohydrate derivative metabolic process
Aspect: biological process
Evidence codes: IEA electronic annotation

Genes annotated directly (1):
- galk1.L (galactokinase 1 L homeolog): acts upstream of or within, IEA
